# positive regulation of endoplasmic reticulum unfolded protein response

Organism: Gallus gallus
Source: Gene Ontology annotations
Aspect: biological process
Evidence codes: IEA electronic annotation

Any process that activates or increases the frequency, rate or extent of endoplasmic reticulum unfolded protein response.

Genes annotated directly (3):
- PIK3R1 (phosphoinositide-3-kinase regulatory subunit 1): involved in, IEA
- ERN1 (endoplasmic reticulum to nucleus signaling 1): involved in, IEA
- SHISA5 (shisa family member 5): involved in, IEA

Further genes annotated to more specific terms (2):
AGR2, ATF6B

Identifier: GO:1900103
Synonyms: activation of ER unfolded protein response; activation of erUPR; positive regulation of ER unfolded protein response; positive regulation of erUPR; up regulation of endoplasmic reticulum unfolded protein response; up regulation of ER unfolded protein response
Parent terms: is a regulation of endoplasmic reticulum unfolded protein response; is a positive regulation of intracellular signal transduction; is a positive regulation of response to endoplasmic reticulum stress
Regulates: positively regulates endoplasmic reticulum unfolded protein response
Child terms with annotated genes: positive regulation of ATF6-mediated unfolded protein response (1); positive regulation of IRE1-mediated unfolded protein response (1); positive regulation of PERK-mediated unfolded protein response (1)
